Transcription factor: DACH1 (dachshund family transcription factor 1)
Species: Homo sapiens
Database: ChEA3, ARCHS4 co-expression library
Content: the 300 genes whose expression follows the factor's most closely across public RNA-seq samples

Co-expressed genes (300):
MAP6 MAP1B TUBA1A AUTS2 ELAVL4 FZD3 NREP PAX6 DCC TTC3 RUFY3 INSM1 EBF3 DPYSL5 GLI3 NCAM1 PAK3 BEX1 PHF21B CXXC4 TMSB15A CRMP1 MAP2 STMN2 ZFHX4
MSANTD3-TMEFF1 TUBB2B MYEF2 ZNF521 TENM4 CDH2 ZNF618 DPYSL4 KIAA0408 SKIDA1 DPYSL2 TAGLN3 TOX3 CDON NKAIN1 GTF2IP1 NHLH1 ST8SIA2 STOX2 INA ABI2 GPC2 ZNF608 SDK2 NOVA1
ZIC1 SOX1 CHD7 SOX11 CSRNP3 ZC2HC1A ELAVL3 KIF5C WDR1 ELAVL2 DRAXIN GSTA4 BEX4 BEX2 VANGL2 CELF3 POU3F3 PHIP CBX5 MPPED2 ADGRL3 ISL1 TMSB15B STMN1 GAP43
LRRC49 FNBP1L MARCKSL1 TCAF1 TMEM169 BAZ2B EPHB2 POU3F2 NBEA SRGAP3 ZKSCAN1 DAAM1 BASP1 KIF1B NHLH2 MAGED4B ASXL3 TCEAL7 LRCH2 ROBO2 GPR173 H3-3A ZNF536 ARK2C ID4
MEIS2 SLC4A8 PBX1 MLLT11 SEPTIN3 ZNF738 CNTN2 THSD7A ST18 NEUROD1 IGFBPL1 TUBB3 NOVA2 NEFM MEX3A MYT1 MAPK10 ACVR2A NR2F1 LHX2 MARCKS TRIM2 SSBP3 JAKMIP2 LIX1
KIF21A NPAS3 TMEFF1 STMN4 AFDN BOC SCG5 SBK1 ZNF532 TMEM178B CNIH2 LRRC55 ILDR2 PLPPR3 TP53BP1 SOX12 DPYSL3 KLHL35 FBLL1 ARL3 CNTFR SCG3 POU3F4 RCOR2 PPP1R9A
PFN1 KIDINS220 EFS FGF9 S100A11 DCX FIGN RBFOX2 ZNF736P2Y PPM1L NEFL NDN ANXA11 PTPRD IL17RD RND2 FLII MACROH2A2 TSPAN11 CPE GREB1L SCN3A FSD1L YWHAE TTR
ETNK1 SCRT2 TIA1 ADRM1 PCBP4 MYL12A HDAC2 CFDP1 GNG3 TMEM196 ISY1-RAB43 KLHL23 KIAA1549 CHGB FOXG1 GCG ONECUT2 RAB3C PCSK2 EFNB2 ZNF423 RHBDL3 GNG2 TPM3 IFT81
CRB2 CLASP2 MSI2 PBX3 WNK3 RNFT2 DMRTA2 CADPS FAXC RER1 LMX1A WSB1 PRXL2A EPHA7 EBF1 SCG2 IGDCC3 GDF11 DYNLT2B DDAH2 CNTNAP2 SLC17A6 ZNF292 DMRT3 MAGI1
EBF2 SCHIP1 CTNNA2 DENND5B NSG2 SDF4 TM4SF4 SLC30A8 CCDC181 CELSR3 DCLK2 POGZ ACVR2B PTPRN2 MORN4 KALRN CADM1 SOX4 MARCHF6 PCDH17 PGAP1 DYNC1I2 GNG4 BEX3 ZFP14
FSTL5 TMEM14A RGMB MPDZ KIAA1958 EFNA5 PFN2 CACHD1 SEZ6L RHOC LHX5 CCNI CHRNA7 ST8SIA1 HMGCS1 KIF3A SANBR CTNND2 ADD2 NFIA SZRD1 RAB1B TLN1 NOL4 EN2
AKAP9 GJD2 TSPAN18 MARK1 TCEAL5 ZDHHC5 SOX2 XKR4 CEP41 TRIM25 DTX4 NEXMIF ADGRL2 BRSK2 KAT6B PNMA8A TPD52L2 GAREM2 EEF1D OAZ1 FNDC5 CELF5 FOXP2 PLCH1 IQGAP1
